PMC6555970-40246 2019 210 MOESM1 ESM.xlsx-LF Genes R genes-Common Genes In All LF Species Not Found In Common Genes Of R Species LTF
Homo sapiens, Enrichr library Rummagene transcription factors

Study: PMC6555970
Set type: gene sets mined from supplementary tables of open-access papers
Resource: https://rummagene.com/

Genes (1537):
AACS, AASS, ABCC4, ABCC8, ABCE1, ABCF2, ABCF2-H2BK1, ABHD2, ABHD6, ABHD8, ABI1, ABITRAM, ABTB1, ABTB2, ACADSB, ACAP2, ACER1, ACKR4, ACO1, ACOT7, ACP1, ADA, ADAM17, ADAMTS13, ADAMTS3,
ADAMTS9, ADAP1, ADAT2, ADCK1, ADCY7, ADD3, ADHFE1, ADIPOR2, ADPGK, AFDN, AGK, AGTR1, AGTRAP, AHI1, AHSA1, AIMP1, AK2, AKIRIN2, ALCAM, ALG11, ALG8, ALKBH1, ALKBH2, ALKBH3, ALKBH4,
ALPK1, AMN1, ANAPC10, ANAPC4, ANAPC7, ANGEL1, ANGEL2, ANGPT2, ANGPTL1, ANGPTL3, ANGPTL7, ANKEF1, ANKLE2, ANKRD1, ANKRD12, ANKRD46, ANKRD49, ANKRD55, ANKRD6, ANO10, ANXA11, ANXA5, AP1S2, AP1S3, AP4B1,
AP4S1, AP5Z1, APOO, APPBP2, ARF6, ARFGAP2, ARFGEF1, ARFGEF3, ARFRP1, ARHGAP1, ARHGAP19, ARHGEF28, ARHGEF37, ARID2, ARID4A, ARIH2, ARMC2, ARMC6, ARMC8, ARRDC1, ASB14, ASB5, ASCC2, ASPG, ATAD1,
ATCAY, ATF1, ATG14, ATG16L1, ATG4A, ATIC, ATL1, ATOH7, ATP13A1, ATP13A3, ATP5PD, ATP6V0A1, ATP6V1C2, ATR, ATXN3, AURKAIP1, AVEN, B3GALT6, B3GNT2, B3GNT9, BACH1, BAG1, BAZ1A, BBS9, BBX,
BCAS1, BCL10, BCL2L13, BCLAF1, BCORL1, BECN1, BEST3, BFAR, BICDL1, BLMH, BLNK, BLOC1S6, BMAL1, BMP10, BMPR1A, BOK, BORA, BPHL, BRAT1, BRD3, BRD7, BRIP1, BRPF3, BTAF1, BTBD9,
BTF3L4, BUB1, BUB3, BUD31, C1QTNF2, C1QTNF7, C2CD2, CA7, CABP1, CACYBP, CALB1, CALHM3, CALML4, CAMK1G, CAMLG, CAPN7, CAPN9, CARF, CASP6, CAT, CBFB, CBLB, CCDC117, CCDC126, CCDC149,
CCDC170, CCDC171, CCDC34, CCDC40, CCDC51, CCDC62, CCDC80, CCK, CCN4, CCNA2, CCNB2, CCND1, CCNE1, CCNJ, CCNK, CCNT2, CCPG1, CCT2, CCT4, CD247, CD40LG, CDADC1, CDAN1, CDC16, CDC23,
CDC5L, CDCA3, CDCA4, CDCA7L, CDK1, CDK17, CDK9, CDKN2C, CDPF1, CDR2, CDR2L, CENPU, CENPV, CEP162, CEP170B, CEP55, CEP57, CEP76, CEP85, CEP85L, CEP97, CERS3, CFAP161, CFAP221, CFI,
CFTR, CHD1L, CHEK2, CHFR, CHGA, CHGB, CHL1, CHMP6, CHMP7, CHODL, CHPF2, CHRM2, CHRM5, CHST12, CHUK, CIAO2A, CIB2, CIB3, CINP, CISD1, CKAP4, CLCC1, CLCN7, CLDN11, CLDND1,
CLIC4, CLINT1, CLMN, CLN6, CLTB, CLTC, CLTRN, CMAS, CMIP, CNEP1R1, CNGA1, CNMD, CNOT11, CNOT2, CNOT9, CNTD1, CNTN2, CNTRL, COG2, COG7, COL6A1, COL6A2, COL6A3, COL9A3, COLEC10,
COMMD8, COMT, COPS3, COQ4, CPLX4, CPM, CPTP, CRBN, CREB3L1, CREBL2, CREM, CRTAC1, CRTAM, CRY1, CRYAB, CRYGN, CSF1R, CSGALNACT1, CSGALNACT2, CSRP3, CTDSPL2, CTNNAL1, CTNNBIP1, CTSZ, CTTN,
CUEDC2, CUL5, CWC25, CWF19L2, CYTH3, DAG1, DAZ1, DAZ2, DAZ3, DAZ4, DAZAP1, DAZL, DBH, DBR1, DCTN3, DCTN4, DCUN1D1, DDX10, DDX17, DDX18, DDX27, DDX31, DDX51, DDX59, DECR1,
DEK, DENND11, DENND3, DEPDC1, DEPDC7, DESI1, DGCR2, DHCR7, DHDDS, DHRS7B, DHTKD1, DHX15, DHX29, DHX37, DICER1, DIO2, DIS3L, DKK2, DLAT, DLEC1, DLGAP2, DLL1, DLST, DMBX1, DMXL2,
DNA2, DNAAF1, DNAAF10, DNAAF4, DNAH10, DNAH3, DNAJA3, DNAJA4, DNAJC8, DNAL1, DNTT, DNTTIP2, DOCK10, DONSON, DPH7, DPY19L4, DRC4, DRC9, DRGX, DSP, DTD2, DTNBP1, DUS3L, DUSP16, DUSP26,
DYNC2I1, DYNC2I2, EBAG9, EDARADD, EDN1, EEF2K, EEFSEC, EFCC1, EHF, EIF2AK1, EIF2AK3, EIF3I, EIF3M, EIF4ENIF1, EIF5B, ELAPOR2, ELK4, ELMOD1, ELOVL4, ELP1, ELP6, EML1, EMP2, EMSY, ENPEP,
ENPP4, ENPP6, ENTPD3, ENTPD4, ENY2, EPB41, EPGN, EPHX1, EPHX4, EPN2, ERG, ERGIC2, ERI1, ERN1, ERP44, ESD, ESF1, ESM1, ETAA1, ETFA, ETFDH, ETS2, EVC2, EXD2, EXOC6,
EXOSC3, EXOSC7, EXOSC8, EXOSC9, EXTL2, F2RL2, F5, F9, FABP1, FADS6, FAH, FAIM, FAM124B, FAM135A, FAM151B, FAM161A, FAM163B, FAM168B, FAM171B, FAM221A, FAM76A, FAM8A1, FAM91A1, FANCG, FANCM,
FAR1, FARSB, FASTKD2, FASTKD5, FAT2, FBXL22, FBXL5, FBXL8, FBXO11, FBXO15, FBXO22, FBXO3, FBXO33, FBXO38, FBXO43, FBXO5, FBXW8, FDFT1, FDXR, FGD4, FGF3, FGFRL1, FGG, FHL3, FKBP7,
FKTN, FLII, FLNB, FLT3, FNDC7, FNIP1, FNIP2, FOXG1, FOXK1, FOXK2, FOXN1, FOXO3, FRS2, FSD2, FTCD, FUBP3, FUCA2, FZD10, G0S2, G3BP1, GAB3, GABARAPL2, GABPB1, GABRA6, GALK1,
GALNT2, GALNT7, GAREM1, GATAD2A, GBF1, GCFC2, GCH1, GCLM, GDAP2, GDE1, GDF10, GEMIN4, GET4, GFI1B, GFM2, GFRAL, GID8, GLOD4, GLRX2, GLRX3, GLT1D1, GLT8D2, GLYR1, GMEB1, GMPS,
GNB1, GNB1L, GNB5, GNL2, GOLGA1, GOLIM4, GOLT1A, GORASP1, GORASP2, GPATCH2, GPHB5, GPR137C, GPR155, GPR160, GPR19, GPR20, GPR21, GPR52, GPR75, GPRC5B, GPS1, GPX7, GRAMD1B, GRAMD2B, GRAP2,
GREM1, GRHL3, GRK6, GRP, GRPEL1, GRPEL2, GSKIP, GTF2B, GTF2E1, GTF3C3, GTF3C4, GTSE1, GUCA1A, GUCA1ANB-GUCA1A, GUCY1A1, GYG1, HACD3, HAO1, HAS2, HAUS3, HDGFL2, HDGFL3, HEATR1, HELLS, HELZ2,
HEY1, HHAT, HHATL, HIBCH, HIF1A, HINT3, HIP1R, HIVEP1, HIVEP2, HMOX2, HNRNPH3, HOXB9, HPS1, HPS3, HS2ST1, HS3ST5, HSF2BP, HSPA12A, HSPA14, HSPA9, HYOU1, IDE, IDH3A, IER3IP1, IFFO1,
IFT27, IFT46, IFT88, IGF1, IGF2R, IK, IKZF5, IL12B, IL17RD, ILDR1, INPP5D, INPP5E, INTS1, INTS7, IPO13, IREB2, ISCA2, ITFG2, ITGB4, ITK, ITPA, ITPK1, ITSN1, JAG1, JAK2,
JAZF1, JPT2, KAT6A, KATNB1, KBTBD12, KBTBD13, KCNB1, KCNE2, KCNF1, KCNH5, KCNJ13, KCNJ6, KCNK13, KCNK5, KCNQ2, KCNS2, KCNS3, KCTD3, KDM2B, KDM5B, KERA, KIAA0586, KIAA0930, KIF11, KIF26A,
KIF26B, KIF2C, KIF3A, KIF7, KIN, KLF7, KLHL12, KLHL22, KLHL36, KLHL38, KMO, KMT5A, KNOP1, KPNA6, KREMEN1, KTN1, LACC1, LAD1, LAPTM5, LAYN, LCMT1, LCT, LHFPL6, LHX8, LIMK2,
LLPH, LMBR1, LONP1, LPAR6, LPGAT1, LRP12, LRRC17, LRRC18, LRRC31, LRRC3B, LRRC45, LRRC57, LRRC73, LRRC8D, LRRCC1, LRRIQ1, LRRK1, LRRK2, LRRN1, LRRN2, LRTM2, LSM4, LSM6, LTV1, LUC7L3,
LYPLA1, LYRM4, LYSMD3, LZTS3, MAB21L3, MAD2L2, MAGT1, MAL2, MALT1, MAML1, MANBAL, MAP3K1, MAP3K8, MAP7, MAPK15, MAPKAPK3, MARCHF5, MAT2B, MB21D2, MCC, MCM10, MCM2, MCM8, MCTP1, MCTP2,
MCU, MED13, MED15, MED16, MED17, MED23, MED28, MED30, MED6, MEIG1, MEP1B, METRNL, METTL18, METTL23, METTL6, METTL9, MGAT5, MGME1, MICOS10, MIGA2, MIPOL1, MIS12, MKS1, MLF1, MLF2,
MLH1, MLLT1, MMAA, MMAB, MMD2, MMRN2, MOCS1, MORN3, MPC1, MPHOSPH9, MPPE1, MRPL15, MRPL32, MRPL37, MRPL38, MRPL42, MRPS14, MRPS15, MRPS25, MRTO4, MSGN1, MSL2, MSMO1, MTDH, MTERF2,
MTERF3, MTFMT, MTFR1, MTFR2, MTHFR, MTMR1, MTOR, MTREX, MTRR, MTX2, MUL1, MVK, MYBBP1A, MYCBP, MYCBPAP, MYCT1, MYDGF, MYMK, MYOM3, MYOT, MYOZ1, MYOZ2, MYPN, NAA30, NAA60,
NADK, NARF, NAV3, NBR1, NCAPH, NCDN, NCLN, NCOA3, NCOA5, NCSTN, NDC1, NDUFA10, NDUFA6, NDUFAF4, NDUFAF6, NDUFB10, NDUFS7, NECTIN1, NEK11, NEK3, NEK4, NEK8, NET1, NEUROD6, NF1,
NFASC, NFAT5, NFATC2, NFKBIA, NGEF, NGF, NGLY1, NIPAL3, NIPSNAP2, NISCH, NIT2, NKAP, NKD1, NKIRAS2, NLRX1, NMBR, NME7, NMNAT1, NMRK1, NOC3L, NOG, NOL8, NOL9, NOM1, NOS2,
NOXO1, NPHP1, NPHP3, NPY1R, NPY5R, NRAP, NRDC, NRP1, NSUN3, NT5C2, NT5C3A, NT5C3B, NT5E, NTNG1, NUCKS1, NUDC, NUDCD2, NUDT1, NUDT19, NUDT4, NUFIP1, NUP107, NUP153, NUP214, NUP35,
NUP37, NUP50, NUP88, OFD1, OGFOD2, OGFOD3, OGN, OIT3, OLFM1, OPN5, OPRL1, ORC1, ORC6, OSGIN1, OSGIN2, OTUD3, OTUD4, PACRGL, PALMD, PAN3, PANK4, PARD6B, PARG, PARL, PAX5,
PCGF3, PCGF5, PCGF6, PCID2, PCK1, PCM1, PDAP1, PDCD10, PDCD2L, PDCD4, PDCL3, PDE10A, PDE12, PDE5A, PDGFRL, PDHA1, PDIA5, PDP1, PDPR, PDXK, PDZD8, PEAK1, PEF1, PELI1, PET117,
PEX10, PEX12, PEX2, PEX26, PFKP, PGAM5, PGD, PHF12, PHF21A, PHF5A, PHKG1, PHLPP2, PHOSPHO1, PIAS1, PIAS2, PIGL, PIGU, PIGW, PIGX, PIK3CD, PISD, PITPNM3, PLA2G12A, PLA2G15, PLA2G6,
PLEK2, PLEKHA1, PLEKHA3, PLEKHO2, PLGRKT, PLOD1, PLPBP, PLPP5, PLPP7, PLPPR5, PLXNB2, PMCH, PMCHL1, PMCHL2, PMPCA, PMPCB, PNPLA8, PODXL2, POFUT1, POFUT2, POLDIP2, POLR1B, POLR1E, POLR2B, POLR3A,
POLR3E, POMGNT2, POSTN, POU2AF3, PPARGC1A, PPEF2, PPFIA1, PPIL6, PPM1D, PPM1E, PPM1G, PPP1R17, PPP1R21, PPP1R42, PPP2R5A, PPP2R5D, PPP2R5E, PPP4R3B, PPP4R4, PRCC, PRDM1, PRDM2, PRDM5, PRELP, PREX2,
PRKAR1B, PRKRIP1, PRKX, PRKY, PRPF18, PRPSAP2, PRR5L, PRRX1, PRTG, PSEN2, PSMA3, PSMA4, PSMB3, PSMC1, PSMD2, PSMD5, PSMD6, PSMG3, PSPH, PSTK, PSTPIP2, PTAR1, PTCD3, PTCHD1, PTDSS1,
PTGR1, PTGR3, PTHLH, PTN, PTPA, PTPRA, PUS10, PWWP2A, PYCR3, PYGO1, QDPR, QKI, QRICH1, QTRT2, R3HDM1, RAB14, RAB22A, RAB3GAP1, RAB3IP, RAB5A, RACGAP1, RAD18, RAD21, RAD51, RAD51AP1,
RAD54B, RADIL, RAG2, RALGAPA1, RALGAPA2, RALGDS, RAN, RANBP3, RANBP9, RAPSN, RASSF9, RBBP4, RBL2, RBM18, RBM20, RBM26, RBM45, RBM46, RBMS1, RCAN2, REEP2, REEP3, REST, RETREG1, REV3L,
RFC2, RFC3, RFTN1, RFWD3, RFX6, RFX7, RGMA, RGS7, RHAG, RHOBTB1, RHOV, RIC3, RICTOR, RIMS4, RIPOR3, RLIM, RMC1, RMDN3, RMND1, RMND5A, RNF10, RNF128, RNF130, RNF139, RNF141,
RNF144B, RNF152, RNF168, RNF169, RNF180, RNF185, RNF212, RNF216, RNF32, RNF34, RNF4, RNFT1, ROR1, RPA1, RPL10A, RPL13, RPL21, RPL6, RPL7L1, RPLP0, RPLP0P6, RPN1, RPP14, RPP30, RPP40,
RPS12, RPS13, RPS14, RPS19BP1, RPS6KA5, RPS6KB1, RPS7, RRBP1, RRH, RRP7A, RRP7BP, RSAD2, RTCA, RTF1, RTKN2, RTRAF, RUVBL1, RWDD3, RXFP1, SAAL1, SACM1L, SALL3, SAMHD1, SAMM50, SARDH,
SATB1, SAV1, SBDS, SCAF8, SCG2, SCML4, SCPEP1, SDC1, SDC3, SDCBP, SDCCAG8, SDF4, SDHD, SEC16A, SEC22A, SEPTIN8, SERINC1, SERTM1, SETD7, SF3B3, SFR1, SGO1, SGSM3, SGTA, SH2D4A,
SH2D4B, SH3YL1, SHANK2, SHMT1, SHROOM3, SHTN1, SIK3, SIMC1, SIN3B, SKIC8, SLC13A1, SLC13A3, SLC15A1, SLC16A6, SLC18B1, SLC1A2, SLC20A2, SLC25A19, SLC25A21, SLC25A27, SLC25A38, SLC25A42, SLC25A43, SLC25A46, SLC32A1,
SLC35E3, SLC35F5, SLC35G1, SLC38A9, SLC39A13, SLC39A3, SLC39A6, SLC41A1, SLC45A4, SLC49A3, SLC5A11, SLC5A12, SLC5A3, SLC5A9, SLC66A1, SLC66A3, SLC67A1, SLC67A2, SLC6A15, SLC7A5, SLC8B1, SLC9A8, SLIT2, SLX9, SMAD6,
SMAP2, SMARCB1, SMC3, SMC4, SMG1, SMG7, SMIM3, SMNDC1, SMPDL3A, SMURF2, SNAP23, SNAP25, SNAPC4, SNCAIP, SNRNP35, SNU13, SNX10, SNX11, SNX19, SNX30, SNX5, SOBP, SOCS2, SORL1, SPACA9,
SPAG6, SPAG9, SPATA20, SPDL1, SPG11, SPIC, SPICE1, SPPL2A, SPRED2, SPSB3, SQSTM1, SREBF2, SRP19, SRP54, SS18L1, SSH1, SSX2IP, STAB2, STAM2, STARD13, STARD3, STIL, STK26, STK38, STON2,
STRADB, STRBP, STX17, STX6, STX7, SUGP1, SUGT1, SULT4A1, SUMF2, SUPT3H, SURF2, SURF6, SVOPL, SYCP1, SYNE3, SYNM, SYT9, TAF11, TAF1B, TAF2, TAF5L, TANC1, TAOK1, TAPT1, TARS1,
TASOR, TASP1, TBC1D2B, TBC1D32, TBC1D8B, TBC1D9B, TBCCD1, TBCEL, TBCK, TBXT, TCAIM, TCEA1, TCERG1, TCF24, TCP1, TCP11L2, TCTN1, TEC, TECPR2, TEF, TERT, TESK2, TEX9, TFB1M, TFDP1,
TFDP3, TFEC, TFIP11, TG, TGFB3, TGFBI, TGFBR2, THADA, THBS1, THEMIS, THOC7, THRAP3, TIGAR, TIMM9, TIMP3, TIPIN, TJAP1, TK2, TM2D2, TM2D3, TMA16, TMC5, TMCO4, TMEM100, TMEM11,
TMEM116, TMEM120B, TMEM128, TMEM129, TMEM130, TMEM131L, TMEM154, TMEM168, TMEM175, TMEM179, TMEM18, TMEM184A, TMEM184B, TMEM196, TMEM215, TMEM242, TMEM248, TMEM250, TMEM26, TMEM266, TMEM33, TMEM38A, TMEM60, TMEM63C, TMEM64,
TMEM67, TMEM97, TMF1, TMX1, TMX4, TNFAIP6, TNNT2, TOB1, TOP1, TOP3A, TOR3A, TP53BP2, TP53INP1, TPI1, TPRKB, TPST1, TRABD, TRAF3, TRAF6, TRAF7, TRAPPC2L, TRIAP1, TRIB1, TRIM32, TRIM37,
TRIT1, TRMT10A, TRMT13, TRNT1, TRPC4AP, TSEN2, TSPAN2, TSPAN8, TTC12, TTC19, TTC39A, TTF1, TTLL1, TTLL11, TUBD1, TUBGCP4, TUBGCP5, TUT4, TWF1, TXNDC5, TXNL1, TYR, TYRP1, TYW3, TYW5,
UBA3, UBA6, UBAC1, UBASH3B, UBE2G2, UBE2J2, UBE3C, UBN1, UBOX5, UBP1, UBR2, UBR5, UBXN10, UBXN2A, UFM1, UGCG, UGGT1, UGP2, ULK1, ULK2, UNG, UPB1, UPK1B, URI1, USP31,
USP32, USP34, USP42, USP48, USP6, UTP15, UTP20, UVRAG, VAC14, VASH1, VASH2, VEZF1, VGLL4, VIPAS39, VIPR2, VIT, VPS39, VPS54, VRK1, VRK2, VTA1, VTI1B, VWC2L, WDFY1, WDR11,
WDR25, WDR3, WDR36, WDR4, WDR48, WDR53, WDR59, WDR7, WDR77, WFS1, WIF1, WRAP73, WRN, WSB1, WWC1, XPOT, XPR1, XRN1, XRN2, YAF2, YBX1, YEATS2, YIPF3, YME1L1, YTHDC1,
YTHDF1, ZBED4, ZBTB1, ZBTB33, ZC3H14, ZCCHC14, ZCCHC24, ZDHHC12, ZDHHC21, ZDHHC8, ZFAND3, ZFAND6, ZFYVE1, ZHX1, ZHX3, ZMYND12, ZNF281, ZNF318, ZNF341, ZNF366, ZNF385B, ZNF423, ZNF438, ZNF536, ZNF598,
ZNF608, ZNF609, ZNF622, ZNF706, ZNF800, ZNF804A, ZNF830, ZNF839, ZNRF3, ZRANB2, ZSWIM7, ZUP1
